# PD135347

Organism: Homo sapiens
Source: Probes & Drugs

Targets (4):
- FGFR1 (fibroblast growth factor receptor 1): covalent
- FGFR4 (fibroblast growth factor receptor 4): covalent
- FGFR3 (fibroblast growth factor receptor 3): covalent
- FGFR2 (fibroblast growth factor receptor 2): covalent; biochemical pActivity 6.0
